forebrain regionalization
Danio rerio, Gene Ontology annotations

The regionalization process resulting in the creation of areas within the forebrain that will direct the behavior of cell migration in differentiation as the forebrain develops.

Identifier: GO:0021871
Parent terms: is a regionalization; part of forebrain development
Child terms with annotated genes: forebrain anterior/posterior pattern specification (2); forebrain dorsal/ventral pattern formation (1)
Aspect: biological process
Evidence codes: ISS sequence or structural similarity

Genes annotated directly (1):
- lhx1a (LIM homeobox 1a): involved in, ISS

Further genes annotated to more specific terms (3):
- axin1 (axin 1)
- cyp26a1 (cytochrome P450 family 26 subfamily A member 1)
- smo (smoothened, frizzled class receptor)
